# GO0015245 fatty acid transporter activity

Organism: Homo sapiens
Source: miEAA, miRWalk GO mature

microRNAs (7):
hsa-let-7b-5p, hsa-miR-1-3p, hsa-miR-155-5p, hsa-miR-16-5p, hsa-miR-23a-3p, hsa-miR-30d-5p, hsa-miR-335-5p
